# Organic cation transport

Organism: Homo sapiens
Source: Harmonizome dataset Reactome Pathways 2024
Set type: pathway
Association: protein-pathway associations from curated pathways
Measurement: association by literature curation

The directed movement of organic cations into, out of or within a cell, or between cells, by means of some agent such as a transporter or pore. Organic cations are atoms or small molecules with a positive charge which contain carbon in covalent linkage. (Gene Ontology, GO_0015695)

Genes (10):
- DDI2 (DDI proteasomal shuttling factor 2)
- SLC67A1 (solute carrier family 67 member 1)
- SLC22A15 (solute carrier family 22 member 15)
- SLC22A16 (solute carrier family 22 member 16)
- SLC22A4 (solute carrier family 22 member 4)
- RUNX1 (RUNX family transcription factor 1)
- SLC22A3 (solute carrier family 22 member 3)
- SLC22A5 (solute carrier family 22 member 5)
- SLC22A2 (solute carrier family 22 member 2)
- SLC22A1 (solute carrier family 22 member 1)

Link: https://reactome.org/PathwayBrowser/#/R-HSA-549127
